Organism: Candidozyma auris
Source: Gene Ontology annotations
Aspect: molecular function
Evidence codes: IEA electronic annotation

Genes annotated directly (2):
- CJI97_004357: enables, IEA
- B9J08_004744: enables, IEA

GO term: signal recognition particle binding
Binding to a signal recognition particle.
Identifier: GO:0005047
Parent terms: is a ribonucleoprotein complex binding
